Organism: Homo sapiens
Source: miEAA, GO Annotations indirect mature

microRNAs (609):
hsa-let-7a-2-3p, hsa-let-7b-5p, hsa-let-7c-3p, hsa-let-7c-5p, hsa-let-7e-5p, hsa-let-7f-2-3p, hsa-let-7g-3p, hsa-miR-1-3p, hsa-miR-100-5p, hsa-miR-103a-3p, hsa-miR-106a-5p, hsa-miR-106b-5p, hsa-miR-10a-5p, hsa-miR-10b-5p, hsa-miR-1180-3p, hsa-miR-1185-1-3p, hsa-miR-1185-2-3p, hsa-miR-1206, hsa-miR-1226-3p, hsa-miR-1226-5p, hsa-miR-1227-3p, hsa-miR-1229-3p, hsa-miR-122b-5p, hsa-miR-1233-5p, hsa-miR-1237-5p,
hsa-miR-124-3p, hsa-miR-1245b-3p, hsa-miR-1247-3p, hsa-miR-1249-5p, hsa-miR-1251-3p, hsa-miR-1252-3p, hsa-miR-1252-5p, hsa-miR-1253, hsa-miR-125b-5p, hsa-miR-1260b, hsa-miR-1267, hsa-miR-127-5p, hsa-miR-1272, hsa-miR-1273h-5p, hsa-miR-1275, hsa-miR-1276, hsa-miR-1277-5p, hsa-miR-128-1-5p, hsa-miR-128-2-5p, hsa-miR-128-3p, hsa-miR-1281, hsa-miR-129-5p, hsa-miR-1295b-3p, hsa-miR-1295b-5p, hsa-miR-1301-3p,
hsa-miR-1303, hsa-miR-1304-3p, hsa-miR-1307-3p, hsa-miR-130a-3p, hsa-miR-130b-3p, hsa-miR-1321, hsa-miR-1322, hsa-miR-1343-3p, hsa-miR-140-5p, hsa-miR-145-3p, hsa-miR-1468-3p, hsa-miR-148a-5p, hsa-miR-148b-3p, hsa-miR-148b-5p, hsa-miR-149-3p, hsa-miR-149-5p, hsa-miR-1538, hsa-miR-15a-3p, hsa-miR-15b-5p, hsa-miR-16-1-3p, hsa-miR-16-5p, hsa-miR-17-5p, hsa-miR-183-5p, hsa-miR-185-5p, hsa-miR-186-3p,
hsa-miR-186-5p, hsa-miR-18a-3p, hsa-miR-1908-5p, hsa-miR-190a-3p, hsa-miR-190a-5p, hsa-miR-190b-5p, hsa-miR-1911-3p, hsa-miR-1912-3p, hsa-miR-1913, hsa-miR-1914-3p, hsa-miR-1915-3p, hsa-miR-193b-3p, hsa-miR-193b-5p, hsa-miR-194-3p, hsa-miR-196a-5p, hsa-miR-19a-3p, hsa-miR-19a-5p, hsa-miR-19b-1-5p, hsa-miR-19b-2-5p, hsa-miR-19b-3p, hsa-miR-200a-3p, hsa-miR-200c-3p, hsa-miR-205-5p, hsa-miR-2052, hsa-miR-20a-5p,
hsa-miR-20b-5p, hsa-miR-21-5p, hsa-miR-216a-3p, hsa-miR-216a-5p, hsa-miR-216b-5p, hsa-miR-218-5p, hsa-miR-219a-2-3p, hsa-miR-219b-3p, hsa-miR-221-3p, hsa-miR-222-3p, hsa-miR-222-5p, hsa-miR-2276-3p, hsa-miR-23a-3p, hsa-miR-23b-3p, hsa-miR-24-3p, hsa-miR-25-3p, hsa-miR-26b-5p, hsa-miR-27a-3p, hsa-miR-27b-3p, hsa-miR-27b-5p, hsa-miR-296-3p, hsa-miR-296-5p, hsa-miR-29c-3p, hsa-miR-301a-3p, hsa-miR-301b-3p,
hsa-miR-302a-3p, hsa-miR-302b-3p, hsa-miR-302c-3p, hsa-miR-302c-5p, hsa-miR-302d-3p, hsa-miR-302e, hsa-miR-302f, hsa-miR-3064-3p, hsa-miR-3065-3p, hsa-miR-30a-3p, hsa-miR-30a-5p, hsa-miR-30b-3p, hsa-miR-30c-1-3p, hsa-miR-30c-2-3p, hsa-miR-30c-5p, hsa-miR-31-3p, hsa-miR-3120-3p, hsa-miR-3122, hsa-miR-3125, hsa-miR-3130-3p, hsa-miR-3130-5p, hsa-miR-3141, hsa-miR-3147, hsa-miR-3153, hsa-miR-3154,
hsa-miR-3155a, hsa-miR-3155b, hsa-miR-3160-3p, hsa-miR-3174, hsa-miR-3175, hsa-miR-3176, hsa-miR-3184-5p, hsa-miR-3185, hsa-miR-3190-5p, hsa-miR-3191-3p, hsa-miR-3191-5p, hsa-miR-3192-5p, hsa-miR-3199, hsa-miR-32-3p, hsa-miR-32-5p, hsa-miR-320a-3p, hsa-miR-320b, hsa-miR-320c, hsa-miR-320d, hsa-miR-323a-5p, hsa-miR-324-3p, hsa-miR-324-5p, hsa-miR-325, hsa-miR-326, hsa-miR-328-5p,
hsa-miR-329-3p, hsa-miR-330-5p, hsa-miR-335-3p, hsa-miR-338-5p, hsa-miR-339-5p, hsa-miR-342-3p, hsa-miR-345-5p, hsa-miR-34a-5p, hsa-miR-34b-3p, hsa-miR-34c-3p, hsa-miR-34c-5p, hsa-miR-3529-5p, hsa-miR-3606-5p, hsa-miR-361-5p, hsa-miR-3611, hsa-miR-3613-3p, hsa-miR-3614-3p, hsa-miR-3615, hsa-miR-3616-3p, hsa-miR-362-3p, hsa-miR-3622a-5p, hsa-miR-363-3p, hsa-miR-3646, hsa-miR-3648, hsa-miR-3650,
hsa-miR-365a-5p, hsa-miR-365b-5p, hsa-miR-3662, hsa-miR-3663-5p, hsa-miR-3666, hsa-miR-3667-3p, hsa-miR-367-3p, hsa-miR-3679-3p, hsa-miR-3681-3p, hsa-miR-3682-3p, hsa-miR-3689a-3p, hsa-miR-3689b-3p, hsa-miR-3689c, hsa-miR-3691-3p, hsa-miR-372-3p, hsa-miR-373-3p, hsa-miR-375-3p, hsa-miR-376a-5p, hsa-miR-377-5p, hsa-miR-378a-3p, hsa-miR-379-5p, hsa-miR-381-3p, hsa-miR-382-5p, hsa-miR-383-3p, hsa-miR-3913-5p,
hsa-miR-3916, hsa-miR-3922-3p, hsa-miR-3943, hsa-miR-3976, hsa-miR-409-3p, hsa-miR-410-3p, hsa-miR-411-5p, hsa-miR-423-3p, hsa-miR-423-5p, hsa-miR-4252, hsa-miR-4261, hsa-miR-4267, hsa-miR-4269, hsa-miR-4270, hsa-miR-4273, hsa-miR-4279, hsa-miR-4282, hsa-miR-4284, hsa-miR-4286, hsa-miR-4289, hsa-miR-4294, hsa-miR-4295, hsa-miR-4297, hsa-miR-4306, hsa-miR-4312,
hsa-miR-4421, hsa-miR-4425, hsa-miR-4426, hsa-miR-4427, hsa-miR-4429, hsa-miR-4438, hsa-miR-4441, hsa-miR-4446-5p, hsa-miR-4447, hsa-miR-4455, hsa-miR-4466, hsa-miR-4469, hsa-miR-4472, hsa-miR-4482-5p, hsa-miR-4485-5p, hsa-miR-4493, hsa-miR-4495, hsa-miR-449a, hsa-miR-449b-5p, hsa-miR-4503, hsa-miR-4504, hsa-miR-4505, hsa-miR-450a-1-3p, hsa-miR-450b-3p, hsa-miR-4510,
hsa-miR-4514, hsa-miR-451b, hsa-miR-452-3p, hsa-miR-4524a-3p, hsa-miR-4524b-3p, hsa-miR-4525, hsa-miR-454-3p, hsa-miR-4632-3p, hsa-miR-4638-5p, hsa-miR-4639-5p, hsa-miR-4643, hsa-miR-4644, hsa-miR-4645-5p, hsa-miR-4647, hsa-miR-4651, hsa-miR-4652-3p, hsa-miR-4662b, hsa-miR-4663, hsa-miR-4665-5p, hsa-miR-4666a-5p, hsa-miR-4668-5p, hsa-miR-4670-3p, hsa-miR-4673, hsa-miR-4677-5p, hsa-miR-4680-3p,
hsa-miR-4684-5p, hsa-miR-4685-5p, hsa-miR-4690-3p, hsa-miR-4692, hsa-miR-4693-3p, hsa-miR-4717-5p, hsa-miR-4720-3p, hsa-miR-4721, hsa-miR-4722-3p, hsa-miR-4723-5p, hsa-miR-4724-3p, hsa-miR-4726-3p, hsa-miR-4728-5p, hsa-miR-4731-5p, hsa-miR-4738-5p, hsa-miR-4739, hsa-miR-4745-3p, hsa-miR-4746-3p, hsa-miR-4747-5p, hsa-miR-4753-5p, hsa-miR-4755-3p, hsa-miR-4756-5p, hsa-miR-4760-5p, hsa-miR-4769-3p, hsa-miR-4772-3p,
hsa-miR-4773, hsa-miR-4775, hsa-miR-4786-5p, hsa-miR-4789-3p, hsa-miR-4789-5p, hsa-miR-4798-3p, hsa-miR-4804-3p, hsa-miR-483-5p, hsa-miR-484, hsa-miR-493-5p, hsa-miR-495-5p, hsa-miR-497-3p, hsa-miR-498-5p, hsa-miR-499a-3p, hsa-miR-499b-3p, hsa-miR-5001-3p, hsa-miR-5002-5p, hsa-miR-500a-5p, hsa-miR-500b-3p, hsa-miR-501-5p, hsa-miR-5010-5p, hsa-miR-5011-5p, hsa-miR-503-3p, hsa-miR-503-5p, hsa-miR-504-5p,
hsa-miR-506-5p, hsa-miR-5089-5p, hsa-miR-512-3p, hsa-miR-513a-5p, hsa-miR-5187-3p, hsa-miR-518c-5p, hsa-miR-5193, hsa-miR-5194, hsa-miR-5196-5p, hsa-miR-5197-3p, hsa-miR-519a-3p, hsa-miR-519b-3p, hsa-miR-519c-3p, hsa-miR-519d-3p, hsa-miR-520a-3p, hsa-miR-520b-3p, hsa-miR-520c-3p, hsa-miR-520d-3p, hsa-miR-520e-3p, hsa-miR-520g-3p, hsa-miR-520g-5p, hsa-miR-520h, hsa-miR-526b-3p, hsa-miR-532-3p, hsa-miR-539-5p,
hsa-miR-541-3p, hsa-miR-542-3p, hsa-miR-548a-3p, hsa-miR-548a-5p, hsa-miR-548aa, hsa-miR-548ab, hsa-miR-548ac, hsa-miR-548ad-5p, hsa-miR-548ae-3p, hsa-miR-548ae-5p, hsa-miR-548ah-3p, hsa-miR-548aj-3p, hsa-miR-548aj-5p, hsa-miR-548ak, hsa-miR-548am-3p, hsa-miR-548am-5p, hsa-miR-548ap-3p, hsa-miR-548ap-5p, hsa-miR-548aq-3p, hsa-miR-548aq-5p, hsa-miR-548ar-3p, hsa-miR-548ar-5p, hsa-miR-548as-5p, hsa-miR-548au-3p, hsa-miR-548au-5p,
hsa-miR-548av-3p, hsa-miR-548aw, hsa-miR-548ay-5p, hsa-miR-548az-3p, hsa-miR-548b-5p, hsa-miR-548bb-3p, hsa-miR-548bb-5p, hsa-miR-548c-3p, hsa-miR-548c-5p, hsa-miR-548d-3p, hsa-miR-548d-5p, hsa-miR-548e-3p, hsa-miR-548f-3p, hsa-miR-548f-5p, hsa-miR-548g-5p, hsa-miR-548h-3p, hsa-miR-548h-5p, hsa-miR-548i, hsa-miR-548j-3p, hsa-miR-548j-5p, hsa-miR-548l, hsa-miR-548n, hsa-miR-548o-5p, hsa-miR-548q, hsa-miR-548t-3p,
hsa-miR-548w, hsa-miR-548x-3p, hsa-miR-548x-5p, hsa-miR-548y, hsa-miR-548z, hsa-miR-551b-5p, hsa-miR-5581-5p, hsa-miR-5586-3p, hsa-miR-5587-5p, hsa-miR-5589-5p, hsa-miR-559, hsa-miR-562, hsa-miR-5681a, hsa-miR-5683, hsa-miR-5685, hsa-miR-5693, hsa-miR-5697, hsa-miR-5698, hsa-miR-5699-3p, hsa-miR-5704, hsa-miR-576-3p, hsa-miR-578, hsa-miR-5787, hsa-miR-580-5p, hsa-miR-581,
hsa-miR-590-3p, hsa-miR-593-3p, hsa-miR-6071, hsa-miR-6074, hsa-miR-6077, hsa-miR-608, hsa-miR-6086, hsa-miR-6127, hsa-miR-6129, hsa-miR-6130, hsa-miR-6131, hsa-miR-6133, hsa-miR-615-3p, hsa-miR-619-5p, hsa-miR-625-5p, hsa-miR-630, hsa-miR-6504-3p, hsa-miR-6506-5p, hsa-miR-6507-5p, hsa-miR-651-3p, hsa-miR-6513-5p, hsa-miR-654-5p, hsa-miR-655-5p, hsa-miR-663a, hsa-miR-670-3p,
hsa-miR-6715a-3p, hsa-miR-6715b-3p, hsa-miR-6715b-5p, hsa-miR-6724-5p, hsa-miR-6727-3p, hsa-miR-6728-5p, hsa-miR-6731-5p, hsa-miR-6732-3p, hsa-miR-6733-5p, hsa-miR-6734-5p, hsa-miR-6736-3p, hsa-miR-6738-5p, hsa-miR-6739-3p, hsa-miR-6739-5p, hsa-miR-6741-3p, hsa-miR-6742-3p, hsa-miR-6747-3p, hsa-miR-6749-3p, hsa-miR-675-5p, hsa-miR-6750-3p, hsa-miR-6752-3p, hsa-miR-6752-5p, hsa-miR-6753-5p, hsa-miR-6754-5p, hsa-miR-6756-5p,
hsa-miR-6758-5p, hsa-miR-6760-5p, hsa-miR-6761-5p, hsa-miR-6764-3p, hsa-miR-6764-5p, hsa-miR-6766-5p, hsa-miR-6769a-5p, hsa-miR-6769b-5p, hsa-miR-6770-5p, hsa-miR-6773-5p, hsa-miR-6778-3p, hsa-miR-6778-5p, hsa-miR-6779-5p, hsa-miR-6780a-5p, hsa-miR-6782-5p, hsa-miR-6783-3p, hsa-miR-6783-5p, hsa-miR-6785-5p, hsa-miR-6787-3p, hsa-miR-6787-5p, hsa-miR-6788-5p, hsa-miR-6791-3p, hsa-miR-6792-5p, hsa-miR-6795-5p, hsa-miR-6797-5p,
hsa-miR-6799-5p, hsa-miR-6801-5p, hsa-miR-6804-5p, hsa-miR-6805-5p, hsa-miR-6807-5p, hsa-miR-6808-3p, hsa-miR-6812-3p, hsa-miR-6815-5p, hsa-miR-6817-5p, hsa-miR-6818-3p, hsa-miR-6818-5p, hsa-miR-6824-3p, hsa-miR-6828-3p, hsa-miR-6828-5p, hsa-miR-6829-3p, hsa-miR-6831-3p, hsa-miR-6832-3p, hsa-miR-6836-3p, hsa-miR-6837-5p, hsa-miR-6838-3p, hsa-miR-6840-3p, hsa-miR-6842-5p, hsa-miR-6843-3p, hsa-miR-6846-5p, hsa-miR-6848-3p,
hsa-miR-6848-5p, hsa-miR-6852-5p, hsa-miR-6853-3p, hsa-miR-6856-5p, hsa-miR-6859-5p, hsa-miR-6865-5p, hsa-miR-6867-5p, hsa-miR-6870-5p, hsa-miR-6874-3p, hsa-miR-6877-5p, hsa-miR-6878-5p, hsa-miR-6883-5p, hsa-miR-6885-3p, hsa-miR-6885-5p, hsa-miR-6886-3p, hsa-miR-6887-3p, hsa-miR-6887-5p, hsa-miR-6890-3p, hsa-miR-6895-3p, hsa-miR-7106-5p, hsa-miR-7109-5p, hsa-miR-7110-3p, hsa-miR-7110-5p, hsa-miR-7111-5p, hsa-miR-7151-3p,
hsa-miR-7156-5p, hsa-miR-7160-3p, hsa-miR-7160-5p, hsa-miR-744-5p, hsa-miR-758-3p, hsa-miR-760, hsa-miR-769-3p, hsa-miR-769-5p, hsa-miR-7855-5p, hsa-miR-7977, hsa-miR-8052, hsa-miR-8055, hsa-miR-8061, hsa-miR-8069, hsa-miR-8085, hsa-miR-8485, hsa-miR-875-3p, hsa-miR-876-3p, hsa-miR-877-3p, hsa-miR-887-5p, hsa-miR-889-3p, hsa-miR-892c-5p, hsa-miR-921, hsa-miR-92a-3p, hsa-miR-92b-3p,
hsa-miR-92b-5p, hsa-miR-93-3p, hsa-miR-93-5p, hsa-miR-938, hsa-miR-939-3p, hsa-miR-940, hsa-miR-943, hsa-miR-9500, hsa-miR-99a-5p

microRNA set: RNA splicing, via transesterification reactions (GO:0000375)
